Organism: Xenopus laevis
Source: Gene Ontology annotations
Aspect: biological process
Evidence codes: IDA direct assay; IEA electronic annotation; ISS sequence or structural similarity

Genes annotated directly (4):
- brat1.L (BRCA1-associated ATM activator 1 L homeolog): acts upstream of or within, IEA
- prmt1.L (protein arginine methyltransferase 1 L homeolog): acts upstream of or within, IDA PMID:31734465
- thpo.L (thrombopoietin L homeolog): acts upstream of or within, IEA
- thpo.S (thrombopoietin S homeolog): acts upstream of or within, IEA

Genes annotated directly: acts upstream of or within, ISS (4):
- melk.L (maternal embryonic leucine zipper kinase L homeolog)
- ogfod1.L (2-oxoglutarate and iron dependent oxygenase domain containing 1 L homeolog)
- sack1a.L (scaffolding CK1 anchoring protein A L homeolog)
- sack1d.L (scaffolding CK1 anchoring protein D L homeolog)

Further genes annotated to more specific terms (29):
- actn1.L (actinin alpha 1 L homeolog)
- arl9.L (ARF like GTPase 9 L homeolog)
- armc8.L (armadillo repeat containing 8 L homeolog)
- bglap.S (bone gamma-carboxyglutamate protein S homeolog)
- cd44.L (CD44 molecule (IN blood group) L homeolog)
- chn1.L (chimerin 1 L homeolog)
- cpeb1.L (cytoplasmic polyadenylation element binding protein 1 L homeolog)
- ctdnep1.L (CTD nuclear envelope phosphatase 1 L homeolog)
- elk4.L (ETS transcription factor ELK4 L homeolog)
- ephb1.L (EPH receptor B1 L homeolog)
- fgf13.L (fibroblast growth factor 13 L homeolog)
- fgf2.L (fibroblast growth factor 2 L homeolog)
- fkbp1a.L (FKBP prolyl isomerase 1A L homeolog)
- fmr1.L (fragile X messenger ribonucleoprotein 1 L homeolog)
- fxr1.L (FMR1 autosomal homolog 1 L homeolog)
- glis2.L (GLIS family zinc finger 2 L homeolog)
- gstp1.L (glutathione S-transferase pi 1 L homeolog)
- hat1.L (histone acetyltransferase 1 L homeolog)
- hspa5.L (heat shock protein family A (Hsp70) member 5 L homeolog)
- lbx1.L (ladybird homeobox 1 L homeolog)
- loxl2.L (lysyl oxidase like 2 L homeolog)
- lsm6.L (LSM6 homolog, U6 small nuclear RNA and mRNA degradation associated L homeolog)
- mocs3.L (molybdenum cofactor synthesis 3 L homeolog)
- mustn1.L (musculoskeletal, embryonic nuclear protein 1 L homeolog)
- pax8.L (paired box 8 L homeolog)
- prkaca.L (protein kinase, cAMP-dependent, alpha catalytic subunit L homeolog)
- thap1.L (THAP domain containing, apoptosis associated protein 1 L homeolog)
- thap1.S (THAP domain containing, apoptosis associated protein 1 S homeolog)
- znrf3.S (zinc and ring finger 3 S homeolog)

GO term: cell population proliferation
The multiplication or reproduction of cells, resulting in the expansion of a cell population.
Identifier: GO:0008283
Parent terms: is a cellular process
Child terms with annotated genes: chondrocyte proliferation (1); epithelial cell proliferation (4); myoblast proliferation (1); neural precursor cell proliferation (20); leukocyte proliferation (1); stem cell proliferation (2); cell proliferation involved in kidney development (1)
